GO term: D-serine ammonia-lyase activity
Species: Sus scrofa
Database: Gene Ontology annotations
Description: Catalysis of the reaction: D-serine = pyruvate + NH4+.
Identifier: GO:0008721
Parent terms: is a ammonia-lyase activity
Aspect: molecular function
Evidence codes: IEA electronic annotation

Genes annotated directly (1):
- SGSM2 (small G protein signaling modulator 2): enables, IEA
